GO term: negative regulation of tumor necrosis factor production
Species: Bos taurus
Database: Gene Ontology annotations
Description: Any process that stops, prevents, or reduces the frequency, rate, or extent of tumor necrosis factor production.
Identifier: GO:0032720
Synonyms: down regulation of tumor necrosis factor production; down-regulation of tumor necrosis factor production; downregulation of tumor necrosis factor production; negative regulation TNF production; negative regulation TNF-alpha production; negative regulation tumor necrosis factor-alpha production
Parent terms: is a regulation of tumor necrosis factor production; is a negative regulation of tumor necrosis factor superfamily cytokine production
Regulates: negatively regulates tumor necrosis factor production
Aspect: biological process
Evidence codes: IBA biological aspect of ancestor; IEA electronic annotation; ISS sequence or structural similarity

Genes annotated directly (7):
- ADIPOQ (adiponectin, C1Q and collagen domain containing): involved in, ISS
- ARG2 (arginase 2): involved in, IBA; IEA
- BPI (bactericidal permeability increasing protein): involved in, IBA
- CHRNA7 (cholinergic receptor, nicotinic, alpha 7): involved in, ISS
- FXR1 (FMR1 autosomal homolog 1): involved in, IEA; ISS
- GHRL (ghrelin and obestatin prepropeptide): involved in, ISS
- ZC3H12A (zinc finger CCCH-type containing 12A): involved in, ISS; IEA

Genes annotated directly: involved in, IEA (21):
NR1H4, TNFAIP3, MC1R, VSIR, NFKBIL1, TLR6, CIDEA, THBS1, IRAK3, CACTIN, IGF1, ELF4, LBP, ARRB2, IL37, NLRC3, POMC, IL27RA, PTPN22, DEFB114, CLEC4A
